Rhinella diptycha: curated Gene Ontology annotations
Source: UniProt-GOA
Evidence codes: EXP inferred from experiment

extracellular region (cellular component, GO:0005576)
- C0HLL0 (Phospholipase A2 CS24a): located in, EXP PMID:30519258
